Organism: Gallus gallus
Source: Gene Ontology annotations
Aspect: biological process
Evidence codes: IEA electronic annotation

Genes annotated directly (1):
- FOXP1 (forkhead box P1): involved in, IEA

Further genes annotated to more specific terms (1):
- P2RX5 (purinergic receptor P2X 5)

GO term: osteoclast development
The process whose specific outcome is the progression of a osteoclast from its formation to the mature structure. Cell development does not include the steps involved in committing a cell to a specific fate. An osteoclast is a specialized phagocytic cell associated with the absorption and removal of the mineralized matrix of bone tissue.
Identifier: GO:0036035
Synonyms: osteoclast cell development
Parent terms: is a myeloid cell development; is a bone cell development; part of osteoclast differentiation
Child terms with annotated genes: osteoclast maturation (1)
